RFX4 (regulatory factor X4)
Homo sapiens, ChEA3 tissue library, adipose

Content: genes co-expressed with the factor in samples of this tissue

Co-expressed genes (300):
ZBTB32, RP11-434D12.1, PHF24, TMEM191A, PKD1L3, GS1-259H13.13, ADAD2, RP11-206L10.8, IQCH, RP11-195F19.5, FXYD6-FXYD2, PCBP2, ANG, ERVK3-1, COCH, ASRGL1, LIAT1, CNTN4, YTHDF3, SERTM2, OR52H2P, ALPI, CLVS2, ENPP7P3, MGAM2,
C3orf85, SPINK7, CPLX3, CTC-295J13.3, CEACAM20, RP11-672F9.1, UGT2B17, FAM161B, PPP1R2P1, MRPL42P4, DPPA2P4, CTXN2, RP11-343C2.7, RP11-403I13.9, OR6F1, GLUD1P6, RP11-407P15.1, MRPL35P3, RP11-84A14.6, UBE2L2, CYP4A26P, SLC39A12, DEFB109B, FAM25A, CFAP47,
CTD-2285G11.1, HCG22, CEP164P1, GPR79P, GRM5, RP11-123K3.4, RP11-403I13.4, RP11-15B24.3, CYP4A27P, RP11-474N8.9, RP11-303G3.6, LGALS9DP, RP11-404P21.9, KRTAP5-2, RP11-433C9.3, RP11-613H2.1, ANTXRLP1, RP11-508N22.9, ZCCHC12, ANKRD18CP, APOA4, KCNK4, RP11-586K12.13, AF001550.9, CALML3,
RP1-37E16.12, CTD-2547E10.6, RP11-157L3.6, PFN1P3, CTD-2207L17.1, FAM3D, PGBD4P3, LINC00674, AC004381.8, RP11-885B4.2, PARP4P3, ZNF705A, RP11-157F24.1, SI, COX7BP2, HSFY2, SIGLEC22P, RPS10P14, AC005779.2, RP13-210D15.4, HNRNPA1P7, CTD-2313N18.7, RP11-382B18.5, AC144568.4, ENPP7P4,
TRGV1, BRINP3, CHRM1, GLUD1P2, ZP3RP, XX-FW81066F1.2, LCT, RP11-6B6.3, PDE4DIPP4, RFPL1, PFN1P4, RP11-193F5.4, AP005242.1, RP11-392E22.5, RP11-605P22.1, ENPP7P1, RP11-402G3.5, AC016582.2, CCDC196, RAB40AL, AC000095.12, CDH9, RP4-614O4.11, DASS-23B5.1, KIZ,
RP11-343C2.9, RP11-402G3.3, RP11-741G21.1, CA7, TDH, FSTL5, RP3-465N24.5, TMEM238L, SPTLC1P1, DDN, LY6D, ARSLP1, ANKRD62P1, CTD-2666L21.1, NBPF5P, PTP4A1P6, DEFA6, RP11-77K12.5, IFITM4P, TRIM31, RPL7P42, CLCA4, INHCAP, RP11-23J9.6, SMIM2,
PRSS51, DUXAP8, RP5-937E21.8, DEFB109A, RP13-210D15.9, RP3-391O22.3, SRP54-AS1, ACSM5P1, BMS1P7, AC007272.3, RP11-1223D19.2, GLYCAM1, SMURF2P1, SCAMP1, HMGN2P38, RP11-119J18.1, SLC17A6, UPK1A, CSPG4P5, TRIM26BP, RP11-454P7.3, KRT18P12, SERPINA15P, FAM25BP, KCNJ4,
ALPP, RP11-848G14.2, CD99P1, CTNNA2, RPS21P4, RP11-330M2.4, AC092835.2, HMGN2P27, ACSM4, AGAP13P, RP11-64D22.5, FAM91A1, AC025263.3, CCDC175, STRIP1, EEF1DP2, RP11-55J15.2, OR2A4, MS4A15, RP4-777O23.3, RNASE7, RP11-1223D19.1, GIMD1, RP11-481L19.3, PTMAP4,
LDC1P, RP11-505K9.4, RP11-697N18.3, CKS1BP7, RP11-74C1.2, RP11-401E9.3, YPEL4, MIPEPP3, RNY4P13, DEFB131A, NUS1P2, RP11-213G2.1, KCNJ10, RPL23AP11, RPL13P6, BP-2171C21.2, GCSHP3, ACMSD, SMIM26, RP11-553K23.2, UBE2Q2P6, LRRC7, EVX1, ANOS2P, RP11-23J9.7,
SPDYE18, AC055876.1, LMAN1L, CATSPERZ, PPP1R2P4, AC007228.8, UGT2B7, LA16C-60H5.7, BMS1P17, NDP, RFPL2, CCDC150P1, RP11-425L10.1, RP4-533D7.3, RP11-307N16.6, RP11-113C12.4, E2F4, RP11-403F21.4, BMS1P4, ZNF705EP, OR8T1P, DEFB109D, VPS11, RSU1P2, H3P4,
FAM238A, AC073464.7, RNASE3, FAM187B2P, OR3A3, RP11-262H14.11, CH17-270A2.2, ABCB1, RP11-119D9.4, NR2E3, KCNC2, GPR61, PFN1P6, CDX1, MBL3P, AC129778.2, AC009120.3, TPTE2P5, WASHC2FP, RP11-686G8.1, TMEM191B, ANKFN1, RP11-204M4.2, RP11-96L14.7, GJA9,
RPSAP41, ST3GAL1P1, RPL23AP51, AC007389.1, RP11-145E5.5, NKX6-2, RP11-1221G12.2, RPL23AP34, FAM91A3P, PPP1R2P2, PPP1R2, CR848007.2, LYPD8, AC096579.13, RP11-403P17.5, OR51B5, CCDC192, RP11-506K19.1, RP11-795F19.5, KRT18P60, C14orf93, RP11-58C22.1, RP11-322N21.2, RP11-369J21.13, RP11-727A23.1
